# FOXD4L3 (forkhead box D4 like 3)

Organism: Homo sapiens
Source: ChEA3 tissue library, adipose
Content: genes co-expressed with the factor in samples of this tissue

Co-expressed genes (300):
RBMY1A3P, RP11-1324A7.2, PRYP5, CTA-221G9.10, AC171558.3, RP1-56K13.6, AC079325.5, RP11-632K21.6, RP11-404K5.3, GS1-388B5.2, RP11-46D6.5, RP11-27G13.4, HMGB3P26, CD24P2, DUX4L20, DUX4L22, DUX4L23, DUX4L24, RP11-160C18.5, RP11-805L22.1, RP11-7F18.1, RP11-467D10.2, RPS16P8, SRIP2, SRIP1,
RP11-21I4.3, AC109638.1, CTC-281M20.3, LCE3E, RP11-993B23.1, AP000351.1, RP11-756D7.1, RP11-593P24.4, CRIP1P2, AC144838.3, NOS2P4, RP11-467L19.6, ELK1P1, RPL34P29, TBC1D3P7, RP11-248B24.5, RP11-476I15.6, HLA-DQB3, AC139085.2, ABHD17AP7, RP11-118M12.1, DUX4L8, IGLV3-29, RP11-168P6.2, RP11-571I18.2,
RP11-169E6.3, RPL12P50, RP11-420H19.2, RP11-345I18.6, RP11-655G22.2, MTCO2P24, RP11-111A24.1, RP11-276H19.4, IGFL1P2, CTD-2210A23.1, RP11-166J5.1, KRT19P6, RP11-812E19.12, IGLJCOR18, DEFB114, ELOCP30, WI2-2373I1.1, RP11-81H14.4, AC008834.2, RP11-386B13.1, UQCRHP1, RP11-103C3.2, RP5-1119A7.11, RP11-32D4.1, LL22NC03-30E12.11,
RP11-601H16.1, RP11-627K11.5, RP11-545G3.2, GRAMD4P5, RP11-52B19.8, USP17L5, SPTLC1P2, AC019178.3, AC092384.1, AC006133.7, RP1-101K10.4, CXCL1P1, RBMY2HP, USP9YP32, USP9YP7, RP11-163O19.11, ZNRF2P3, RP11-629P16.1, RP11-356K22.1, ATP5MGP3, RP11-402P6.5, SDR42E1P3, RP1-321E8.4, RP11-622J9.1, OR13Z2P,
AC024361.1, RP11-48L13.1, RP1-223D17.1, RP11-419L9.1, RP11-1118M6.2, RP11-541G7.4, MTCYBP9, LRRC34P2, UGT1A13P, HLA-S, TSPY7P, TUBB4BP1, PRAMEF29P, CH17-223I5.10, RP11-598G2.1, RP11-573M3.4, IGKV2D-10, H2BC2P, RP11-585K6.2, AC136896.2, VN1R36P, RP11-424E7.5, DNM1P48, ZNF736P3Y, RP11-368E13.1,
RP5-1128N12.2, RP3-378P9.1, CST2P1, RP11-284H12.1, AC009969.1, IGLJ6, CTD-2151A2.2, RP11-557C9.3, RP11-104C4.4, OOSP1P1, RP13-77O11.8, SSX15P, RNF138P2, AC007136.1, RP11-390C19.1, RP11-167P23.4, RP11-529A4.10, AC123900.2, AC171558.1, RP11-359P14.3, RP11-45H22.2, LYPLA1P2, RP11-529A4.5, RP1-118J21.24, RP1-202I21.3,
RP11-421E17.4, RP11-321E2.11, GU182339.12, GU182347.12, RP11-289I10.3, RP11-309H21.4, RP13-146A14.1, IGHV7-27, AC087499.8, PRELID3BP2, ROBO2P1, YRDCP3, CTC-461H2.3, RP11-2P2.1, UBL5P3, RP11-529O20.2, CTD-2537L20.1, RP11-370I10.4, RP6-166C19.22, RP11-94P11.3, RP6-14C6.3, AARS1P1, ABC8-43014700C16.1, AC005042.1, AC006335.10,
AC006499.9, AC007322.3, AC007322.5, AC007742.3, AC008622.1, AC009121.1, LINC03052, AC010086.5, AC010141.8, AC010154.2, AC010518.3, AC011380.1, AC012363.1, AC016734.1, AC017019.1, AC018902.1, AC022210.1, AC026449.1, AC055866.1, AC063956.1, AC063956.2, AC069157.1, AC069499.1, AC073130.2, AC087651.1,
AC091304.1, AC097463.2, AC098784.1, AC104581.1, AC105009.1, AC126407.1, AC127391.3, AF196972.10, AL049872.1, AL133475.1, AL135842.1, AL138751.1, AL158839.1, AL162426.1, AL356135.1, AP000350.7, AP001506.1, AP001888.1, BTG4P1, CDY12P, CDY13P, CDY15P, CDY19P, CDY8P, CH17-184J24.2,
CH17-184J24.3, CH17-184J24.4, CH17-184J24.5, CH17-220P3.1, CH17-220P3.2, CH17-220P3.3, CH17-223I5.1, CH17-223I5.7, CLUHP2, COX6CP8, CR759815.1, CR847794.1, CT476828.1, CT476828.10, CT476828.12, CT476828.13, CT476828.14, CT476828.15, CT476828.16, CT476828.17, CT476828.18, CT476828.19, CT476828.2, CT476828.23, CT476828.24,
CT476828.25, CT476828.3, CT476828.4, CT476828.6, CT476828.7, CT476828.8, CT476828.9, CT47A10, CT47A2, CT47A3, CT47A4, CT47A5, CT47A6, CT47A8, CT47A9, CTA-125H2.3, CTD-2031P19.4, CTD-2057D4.2, CTD-2194M22.1, CTD-2230M5.1, CTD-2526A2.6, CTD-3216D2.4, CU104787.1, DASS-23B5.2, DAZ3,
DEFB105B, DEFB106B, DEFB113, DEFB117, DNAJC19P3, DNM1P30, DUX4L10, DUX4L11, DUX4L12, DUX4L14, DUX4L15, DUX4L21, DBET, FABP5P13, FCF1P9, GNG5P1, GS1-309P15.3, GU182338.2, GU182343.7, GU182353.5, GU182354.3, GU182354.5, GU182355.5, GU182358.3, GU182360.3
